nelfinavir
Homo sapiens, DrugCentral

Targets (18):
- ABCB1 (ATP binding cassette subfamily B member 1): pIC50 4.7; transporter
- ADORA3 (adenosine A3 receptor): pKi 5.078; gpcr
- ADRB3 (adrenoceptor beta 3): pKi 4.592; gpcr
- CHRM5 (cholinergic receptor muscarinic 5): pKi 4.209; gpcr
- CYP3A4 (cytochrome P450 family 3 subfamily A member 4): pIC50 5.699; enzyme
- DRD1 (dopamine receptor D1): pKi 5.189; gpcr
- EGFR (epidermal growth factor receptor): pIC50 4.255; kinase
- FYN (FYN proto-oncogene, Src family tyrosine kinase): pIC50 5.098; kinase
- LCK (LCK proto-oncogene, Src family tyrosine kinase): pIC50 4.101; kinase
- MAPK14 (mitogen-activated protein kinase 14): pIC50 4.739; kinase
- MAPK3 (mitogen-activated protein kinase 3): pIC50 4.648; kinase
- OPRD1 (opioid receptor delta 1): pKi 4.632; gpcr
- OPRK1 (opioid receptor kappa 1): pKi 4.842; gpcr
- OPRM1 (opioid receptor mu 1): pKi 5.232; gpcr
- SLC6A2 (solute carrier family 6 member 2): pKi 5.057; transporter
- SLC6A3 (solute carrier family 6 member 3): pKi 4.909; transporter
- TACR2 (tachykinin receptor 2): pKi 5.009; gpcr
- TBXAS1 (thromboxane A synthase 1): pIC50 4.676; enzyme
